# pancreatic ductal adenocarcinoma

Organism: Mus musculus
Source: PTMsigDB
Category: disease-associated sites curated by PhosphoSitePlus

Proteins with sites that go up (3):
- Ulk1 (unc-51 like kinase 1): S405 up; S415 up; PMID 33654220
- Tgif1 (TGFB-induced factor homeobox 1): T239 up; T235 up; PMID 31152009
- Acaca (acetyl-Coenzyme A carboxylase alpha): S79 up; PMID 34588305
